Organism: Mus musculus
Source: Gene Ontology annotations
Aspect: biological process
Evidence codes: NAS non-traceable author statement

Complexes and other annotated entities (1):
- Coagulation factor VIIa - tissue factor complex: involved in, NAS PMID:18640965

GO term: blood coagulation, extrinsic pathway
A protein activation cascade that initiates blood coagulation, starting with a signal from tissue factor (TF), a cell-surface, integral-membrane protein, which converts Factor IX to IXa, and Factor IXa converts Factor X to Xa. Factor Xa then initiates the common pathway.
Identifier: GO:0007598
Synonyms: initiation of blood coagulation cascade, tissue factor pathway
Parent terms: is a protein activation cascade; part of blood coagulation, fibrin clot formation
